Organism: Homo sapiens
Source: MSigDB 2026.2.Hs, GO biological process

Members (222):
GRPR, NTRK2, KIT, NETO1, SRF, JPH3, NEDD9, NEUROG1, CCL11, EIF4EBP2, NLGN3, CLSTN2, DLG4, CHRM1, PLN, MDK, RP9, FOS, GALR3, NPAS4, KCNK2, YTHDF1, ARC, FGF13, TH,
CRH, CYFIP1, CIC, GRIA1, GPR158, SLC1A1, NSUN5, CLDN5, EIF2AK4, BGLAP, DEAF1, EGFR, TIFAB, CUX2, SERPINF1, LILRB2, KCNK4, GRM5, RGS14, KAT2A, NRXN1, CHRNA7, PRNP, PICALM, CHMP2B,
GATM, BRSK1, TACR2, CAMK2N1, LCN2, GRIN2A, TLR2, RELN, GALR2, HTT, PLK2, GPR155, S100B, GRIN1, MFSD2A, TUBA1A, MAPT, CNTNAP2, DRD2, EPHB2, HTR2A, KAT2B, PPP3CB, ADCY8, C5AR1,
NDRG4, LINS1, VLDLR, GPR88, TREM2, INS, SHROOM4, NRGN, NRXN3, CHRFAM7A, PRKCG, SHANK3, GRIN2B, MAPK8IP2, CASP3, ABCA7, RAG1, PTPRZ1, SLC1A4, RAPGEF3, FAM107A, NTSR1, CHRD, NTF4, NLGN4Y,
TUSC3, TMPRSS11E, PSEN1, APP, MAGT1, LCE1D, MEF2C, DGCR2, AGER, APOE, ABL1, TAFA2, TNF, LRRN4, GLP1R, TACR3, EGR1, MGAT3, BLOC1S6, TTC8, CBR3, PTCHD1, NRXN2, HOXA1, MME,
PLCB1, TACR1, ADCY3, FOXO6, OXT, METTL23, JAKMIP1, CARTPT, TAAR5, NTRK1, SOBP, BBS4, DOP1B, UCN, CTNS, NF1, PPP1R9B, CHRNA4, PAFAH1B1, PJA2, SHANK1, SLC8A2, ATXN1L, ADNP, SYNJ1,
DRD1, NOG, ATXN1, EP300, LHCGR, TAC1, SLC8A3, AMFR, SHANK2, SHISA7, SYT4, PTN, BCHE, ABCC8, RASGRF1, GHSR, LGMN, ADORA1, EN1, SLC2A4, FEN1, NFATC4, MUSK, ACSS2, CPEB3,
CHRNB2, CRHBP, PGRMC1, EIF4A3, CEBPB, ATAD1, OR52B4, DKK1, B2M, CREB1, CAMK4, GTF2A1L, SCN2A, SIGMAR1, ARMCX5-GPRASP2, CHD7, MAP1A, NIPBL, GPRASP3, PTEN, GNAS, MECP2, CLN3, SLC6A4, TTBK1,
SYNPO, KLK8, PRKCA, CALB1, DCANP1, SETD5, DRD3, FOXB1, FYN, STRA6, PIAS1, INSR, MAPK1, SYT11, OPRK1, HLA-DRA, LDLR, ST3GAL4, C12orf57, SLC6A1, GPI, NLGN4X

Set: GOBP_COGNITION
cognition
Exact source: GO:0050890
